# MP_ABNORMAL_RESPONSE_METABOLISM_TO_ENDOGENOUS_COMPOUNDS

Organism: Mus musculus
Source: MSigDB 2026.2.Mm, Mammalian Phenotype Ontology

altered ability or inability to metabolize or respond to substances normally present in the body

Members (99):
Ace Adam8 Adora1 Adora3 Agtr1a Agtr2 Apex1 Cacna1a Camkk2 Cd209a Cdkn1b Chm Col3a1 Cpa3 Csnk1g2 Ctsa Cyp11b2 Dio1 Drd1 Epha1 Ern1 Esr1 Esr2 Fabp7 Foxq1
Ghsr Gnai2 Gnas Gper1 Gpr37l1 Grpr H2-Ab1 H2-T23 H6pd Hdac2 Hrh1 Hspa1b Htr2c Igf1 Il1r1 Il20rb Il23r Itgb6 Kat6a Kcp Kiss1r Kit Lasp1 Leap2 Lepr
Lrp2 Lrrk2 Mmp9 Ncoa1 Ncor1 Nmur1 Nmur2 Nos3 Nox4 Nr1i3 Nt5e P2ry2 Pacs2 Pah Parp1 Pbx1 Pdc Pdyn Pgr Pla2g4a Pld2 Pomc Prcp Prlh Pros1
Ptger3 Ptgs1 Ptgs2 Pyy Qrfpr Qrfprl Ramp2 Rarg Rb1 Reg2 S100a10 Sct Sctr Sh3yl1 Smyd3 Tcf7l2 Tgif1 Thra Thrb Tnfrsf19 Tnfrsf1a Ttn Vdr Xirp2

Exact source: MP:0003638
